Factor: BCL6 (BCL6 transcription repressor)
Organism: Homo sapiens
Source: GTRD 20.06 (part 1 of 7)
Method: at least one ChIP-seq meta-cluster of the factor in the promoter, -1000 to +100 bp from the transcription start site

Bound genes (18473):
A1BG, A1BG-AS1, A1CF, A2M, A2M-AS1, A2MP1, AAAS, AACS, AADACL3, AADACP1, AADAT, AAGAB, AAK1, AAMDC, AAMP, AANAT, AAR2, AARS1, AARS2, AARSD1, AASDH, AASDHPPT, AASS, AATBC, AATF,
ABALON, ABAT, ABCA1, ABCA10, ABCA11P, ABCA12, ABCA15P, ABCA17P, ABCA2, ABCA3, ABCA4, ABCA5, ABCA6, ABCA7, ABCA8, ABCB1, ABCB10, ABCB6, ABCB7, ABCB8, ABCB9, ABCC1, ABCC10, ABCC11, ABCC12,
ABCC2, ABCC3, ABCC4, ABCC5, ABCC5-AS1, ABCC8, ABCD2, ABCD3, ABCD4, ABCE1, ABCF1, ABCF2, ABCF3, ABCG1, ABHD10, ABHD11, ABHD12, ABHD13, ABHD14A, ABHD14A-ACY1, ABHD14B, ABHD15, ABHD16A, ABHD17A, ABHD17B,
ABHD17C, ABHD18, ABHD2, ABHD3, ABHD4, ABHD5, ABHD6, ABHD8, ABI1, ABI2, ABI3, ABI3BP, ABITRAM, ABL1, ABL2, ABLIM1, ABLIM2, ABLIM3, ABR, ABRACL, ABRAXAS1, ABRAXAS1P1, ABRAXAS2, ABT1, ABTB1,
ABTB2, ABTB3, AC000403.1, AC001226.1, AC002064.2, AC002128.2, AC002310.2, AC002310.4, AC002368.1, AC002456.1, AC002470.1, AC002480.1, AC003043.1, AC003092.1, AC003101.2, AC003102.1, AC003991.1, AC004053.1, AC004069.1, AC004156.1, AC004233.1, AC004233.2, AC004466.2, AC004492.1, AC004494.1,
AC004551.1, AC004637.1, AC004771.3, AC004771.4, AC004803.1, AC004817.3, AC004825.2, AC004839.2, AC004895.1, AC004908.2, AC005224.1, AC005229.4, AC005280.1, AC005288.1, AC005304.1, AC005329.3, AC005332.1, AC005332.4, AC005342.1, AC005381.1, AC005480.1, AC005486.1, AC005523.1, AC005537.1, AC005540.1,
AC005586.2, AC005606.2, AC005609.5, AC005614.1, AC005618.1, AC005625.1, AC005692.1, AC005696.1, AC005726.1, AC005726.2, AC005746.2, AC005757.1, AC005759.1, AC005786.2, AC005823.2, AC005828.3, AC005828.4, AC005920.1, AC005972.1, AC005972.3, AC006026.3, AC006058.3, AC006111.1, AC006115.1, AC006116.9,
AC006157.1, AC006213.2, AC006238.1, AC006270.1, AC006441.1, AC006449.6, AC006483.2, AC006504.7, AC007029.1, AC007036.1, AC007114.2, AC007223.1, AC007250.1, AC007314.1, AC007375.3, AC007378.1, AC007384.1, AC007405.3, AC007423.1, AC007463.1, AC007497.1, AC007527.1, AC007556.1, AC007601.2, AC007610.2,
AC007656.2, AC007663.3, AC007686.2, AC007686.3, AC007731.3, AC007780.1, AC007834.1, AC007881.2, AC007881.3, AC007950.2, AC007991.3, AC008060.2, AC008115.1, AC008115.3, AC008154.1, AC008164.1, AC008280.3, AC008403.3, AC008406.3, AC008434.1, AC008438.2, AC008440.3, AC008443.4, AC008522.1, AC008572.1,
AC008592.2, AC008608.2, AC008622.2, AC008641.1, AC008652.1, AC008655.2, AC008686.1, AC008700.1, AC008703.1, AC008734.2, AC008735.1, AC008735.2, AC008738.1, AC008738.5, AC008750.5, AC008763.1, AC008764.3, AC008764.6, AC008764.7, AC008799.2, AC008875.1, AC008894.1, AC008897.2, AC008914.1, AC009061.1,
AC009093.4, AC009097.3, AC009097.4, AC009118.2, AC009126.1, AC009127.1, AC009133.2, AC009133.4, AC009159.2, AC009163.7, AC009248.2, AC009269.5, AC009305.1, AC009309.1, AC009336.1, AC009403.2, AC009464.1, AC009495.3, AC009509.2, AC009522.1, AC009560.1, AC009570.1, AC009630.2, AC009720.1, AC009812.1,
AC009831.1, AC009950.1, AC009951.5, AC009961.1, AC010198.1, AC010271.2, AC010273.2, AC010319.3, AC010319.5, AC010327.5, AC010333.1, AC010333.3, AC010335.1, AC010336.1, AC010487.3, AC010504.1, AC010542.4, AC010547.2, AC010654.1, AC010735.2, AC010761.2, AC010761.5, AC010761.6, AC010768.2, AC010883.1,
AC010907.2, AC010913.1, AC010976.1, AC010997.3, AC011005.4, AC011373.1, AC011374.1, AC011445.2, AC011450.1, AC011455.1, AC011462.2, AC011466.1, AC011468.5, AC011471.2, AC011481.1, AC011498.1, AC011498.3, AC011500.3, AC011510.1, AC011516.1, AC011586.1, AC011603.3, AC011611.2, AC011676.1, AC011747.2,
AC011815.1, AC011815.2, AC011816.2, AC011840.3, AC011933.4, AC012065.4, AC012181.2, AC012306.2, AC012313.7, AC012313.9, AC012358.3, AC012368.1, AC012409.1, AC012485.1, AC012485.2, AC012511.1, AC012615.1, AC012615.5, AC012676.3, AC013394.1, AC013546.1, AC013553.3, AC013565.3, AC013726.1, AC013731.1,
AC013762.1, AC015631.1, AC015722.1, AC015795.1, AC015802.3, AC015802.4, AC015802.5, AC015813.1, AC015813.4, AC015819.2, AC015849.2, AC015912.1, AC015912.3, AC015917.2, AC016027.1, AC016168.1, AC016257.1, AC016405.2, AC016526.4, AC016700.3, AC016738.1, AC016745.2, AC016773.1, AC016831.1, AC016876.3,
AC016994.1, AC017083.1, AC017100.1, AC017104.1, AC017104.3, AC018450.1, AC018521.6, AC018541.1, AC018607.1, AC018653.1, AC018653.3, AC018761.2, AC018926.2, AC019080.5, AC019131.1, AC019197.1, AC019294.3, AC020558.1, AC020656.2, AC020765.2, AC020891.2, AC020910.5, AC020911.1, AC020922.4, AC020931.1,
AC020978.4, AC020978.5, AC021016.3, AC021188.1, AC021491.1, AC021491.3, AC021534.1, AC021594.2, AC021678.2, AC022098.2, AC022098.4, AC022113.1, AC022146.2, AC022182.1, AC022196.1, AC022364.1, AC022400.4, AC022498.1, AC022509.3, AC022509.4, AC022706.1, AC022726.1, AC022778.1, AC022784.3, AC022916.1,
AC023137.1, AC023194.3, AC023302.1, AC023389.1, AC023403.1, AC023509.3, AC023790.2, AC023906.3, AC024267.6, AC024575.1, AC024651.2, AC024909.1, AC025031.4, AC025048.1, AC025165.4, AC025257.1, AC025259.1, AC025262.1, AC025287.2, AC025370.1, AC025437.4, AC025442.1, AC025580.3, AC025766.1, AC026124.2,
AC026191.1, AC026202.2, AC026202.3, AC026347.1, AC026355.3, AC026391.1, AC026458.2, AC026461.3, AC026471.1, AC026471.4, AC026495.1, AC026583.1, AC026691.1, AC026726.1, AC026770.1, AC026780.1, AC026803.2, AC027018.1, AC027228.2, AC027277.2, AC027307.1, AC027601.3, AC027601.4, AC027644.3, AC027682.4,
AC027682.6, AC027688.2, AC027801.1, AC032019.1, AC034102.3, AC034102.6, AC040914.1, AC044839.3, AC044849.1, AC048341.2, AC048344.4, AC048383.1, AC051619.4, AC051619.6, AC051619.7, AC051619.8, AC053503.5, AC055717.2, AC062004.1, AC063944.3, AC063962.1, AC064801.1, AC064807.3, AC064836.3, AC067750.1,
AC067930.1, AC068025.1, AC068189.1, AC068196.1, AC068205.2, AC068295.1, AC068389.2, AC068418.1, AC068473.5, AC068580.1, AC068675.1, AC068724.1, AC068768.1, AC068790.6, AC068831.6, AC068888.2, AC068898.1, AC068898.2, AC068987.2, AC069185.1, AC069213.1, AC069234.4, AC069503.3, AC072062.1, AC073046.1,
AC073050.1, AC073263.2, AC073283.2, AC073314.1, AC073333.1, AC073389.1, AC073508.3, AC073655.1, AC073657.1, AC073842.2, AC073896.4, AC073957.1, AC073957.2, AC074032.1, AC074050.2, AC074286.1, AC074327.1, AC076968.1, AC078802.1, AC078846.1, AC078850.2, AC078880.1, AC078909.1, AC078929.1, AC079171.1,
AC079174.1, AC079305.1, AC079305.3, AC079447.1, AC079610.1, AC079834.2, AC079949.1, AC080013.5, AC080038.2, AC082651.4, AC083841.3, AC083843.2, AC083880.1, AC083900.1, AC084018.1, AC084018.2, AC084082.1, AC084125.1, AC084291.1, AC084781.2, AC084809.1, AC084864.1, AC084871.1, AC087164.1, AC087239.1,
AC087276.2, AC087280.2, AC087286.1, AC087286.4, AC087289.2, AC087388.1, AC087392.5, AC087500.2, AC087501.1, AC087518.1, AC087612.1, AC087623.2, AC087752.3, AC090115.1, AC090229.1, AC090340.1, AC090360.1, AC090409.1, AC090527.3, AC090559.2, AC090587.2, AC090607.5, AC090617.1, AC090826.2, AC090844.2,
AC090912.1, AC090922.1, AC090957.1, AC091045.1, AC091179.1, AC091271.1, AC091564.2, AC091965.1, AC091979.2, AC092068.1, AC092069.1, AC092070.1, AC092117.1, AC092119.2, AC092119.3, AC092120.1, AC092143.2, AC092295.1, AC092336.1, AC092431.1, AC092542.1, AC092611.2, AC092634.4, AC092675.2, AC092720.1,
AC092807.3, AC092941.2, AC092944.1, AC093010.2, AC093072.1, AC093152.1, AC093249.2, AC093424.1, AC093484.2, AC093503.1, AC093503.2, AC093512.1, AC093591.2, AC093620.1, AC093627.3, AC093677.2, AC093732.1, AC093879.2, AC093904.1, AC096745.2, AC096920.1, AC096921.2, AC096992.2, AC097358.2, AC097639.1,
AC098850.2, AC098934.4, AC099343.2, AC099508.1, AC099524.1, AC099541.1, AC099552.3, AC099753.1, AC099811.1, AC099811.5, AC100778.3, AC100791.2, AC100793.2, AC100830.2, AC100835.1, AC100871.2, AC103564.1, AC103591.3, AC103702.1, AC103724.3, AC103925.1, AC103952.1, AC104123.1, AC104184.1, AC104187.1,
AC104389.5, AC104393.1, AC104506.1, AC104534.1, AC104662.2, AC104667.1, AC104695.4, AC104794.3, AC104984.1, AC105020.6, AC105031.2, AC105046.1, AC105105.1, AC105105.2, AC105137.2, AC105180.1, AC106028.2, AC106739.1, AC106799.1, AC106874.1, AC107884.2, AC108002.1, AC108058.1, AC108136.1, AC108463.2,
AC108472.1, AC108751.4, AC108865.2, AC108868.2, AC109322.1, AC109462.1, AC109464.1, AC109597.2, AC110058.1, AC110285.6, AC110769.1, AC110769.2, AC111149.2, AC111170.1, AC111182.1, AC112219.2, AC112220.2, AC112236.2, AC112503.2, AC112721.2, AC112907.3, AC113133.1, AC113146.1, AC114271.1, AC114341.1,
AC114401.1, AC114488.3, AC114489.1, AC114760.2, AC114803.1, AC114956.1, AC114956.3, AC116025.2, AC116036.2, AC116366.1, AC117394.2, AC117465.1, AC118344.1, AC118553.1, AC118658.1, AC118754.2, AC118755.1, AC118755.2, AC119396.1, AC120024.1, AC120053.1, AC120498.9, AC121338.1, AC121338.2, AC121761.2,
AC121764.1, AC122688.2, AC122719.2, AC123595.1, AC123595.2, AC123768.2, AC124067.4, AC124276.1, AC124283.1, AC124301.1, AC124861.1, AC125494.1, AC125613.1, AC126696.1, AC126763.1, AC126773.6, AC127002.2, AC127024.2, AC127496.5, AC128687.2, AC128709.1, AC128709.3, AC131235.3, AC131238.1, AC131971.1,
AC132825.2, AC132872.1, AC133065.1, AC133550.3, AC133552.5, AC133919.1, AC133919.2, AC133961.1, AC134043.2, AC134312.6, AC134349.1, AC134682.1, AC134772.1, AC135048.3, AC135050.5, AC135178.4, AC135782.2, AC135782.3, AC136475.3, AC136475.5, AC136475.7, AC136475.8, AC136777.1, AC137579.2, AC137590.2,
AC137630.3, AC138123.1, AC138207.4, AC138466.1, AC138932.5, AC139149.1, AC139530.1, AC139887.4, AC140118.1, AC142472.1, AC145207.1, AC145207.2, AC145207.7, AC145285.2, AC145285.3, AC145285.6, AC211476.2, AC231533.1, AC233976.1, AC233992.1, AC233992.3, AC239799.1, AC242426.2, AC242426.3, AC243547.2,
AC243571.2, AC243585.2, AC243960.1, AC243965.2, AC244021.2, AC244453.2, AC245014.1, AC245014.3, AC245052.1, AC245519.1, AC254629.1, AC254633.1, ACAA1, ACAA2, ACACA, ACACB, ACAD10, ACAD11, ACAD8, ACAD9, ACADM, ACADS, ACADSB, ACADVL, ACAP1,
ACAP2, ACAP3, ACAT1, ACAT2, ACBD3, ACBD4, ACBD5, ACBD7, ACCS, ACCSL, ACD, ACE, ACE2, ACE2-DT, ACER2, ACER3, ACHE, ACIN1, ACKR2, ACKR3, ACLY, ACO1, ACO2, ACOT1, ACOT11,
ACOT13, ACOT2, ACOT6, ACOT7, ACOT8, ACOT9, ACOX1, ACOX2, ACOX3, ACOXL, ACP1, ACP2, ACP3, ACP6, ACRBP, ACSBG2, ACSF2, ACSF3, ACSL1, ACSL3, ACSL4, ACSL5, ACSL6, ACSL6-AS1, ACSM1,
ACSM2A, ACSM2B, ACSM3, ACSS1, ACSS2, ACSS3, ACTA2, ACTB, ACTC1, ACTG1, ACTL6A, ACTL6B, ACTMAP, ACTN3, ACTN4, ACTR10, ACTR1A, ACTR1B, ACTR2, ACTR3, ACTR3C, ACTR5, ACTR6, ACTR8, ACVR1,
ACVR1B, ACVR1C, ACVR2A, ACVR2B-AS1, ACY1, ACY3, ACYP1, ACYP2, AD000671.3, ADA, ADA2, ADAM10, ADAM11, ADAM15, ADAM17, ADAM19, ADAM22, ADAM28, ADAM29, ADAM9, ADAMTS17, ADAMTS19, ADAMTS3, ADAMTS6, ADAMTS7,
ADAMTS7P4, ADAMTSL2, ADAMTSL3, ADAMTSL4, ADAMTSL5, ADAP1, ADAP2, ADAR, ADARB1, ADARB2, ADARB2-AS1, ADAT1, ADAT2, ADAT3, ADCK1, ADCK2, ADCK5, ADCY1, ADCY10, ADCY3, ADCY4, ADCY7, ADCY9, ADD1, ADD2,
ADD3, ADD3-AS1, ADGRA2, ADGRA3, ADGRB2, ADGRB3, ADGRE3, ADGRE5, ADGRF3, ADGRG1, ADGRG3, ADGRG5, ADGRG6, ADGRG7, ADGRL1, ADGRL1-AS1, ADGRL2, ADGRL3, ADH5, ADH6, ADHFE1, ADIG, ADIPOR1, ADIPOR2, ADISSP,
ADK, ADM, ADM2, ADNP, ADNP-AS1, ADNP2, ADO, ADORA2A, ADORA3, ADPGK, ADPGK-AS1, ADPRHL1, ADPRM, ADPRS, ADRA1A, ADRA1D, ADRA2B, ADRA2C, ADRB2, ADRB3, ADRM1, ADSL, ADSS1, ADSS2, ADTRP,
AEBP1, AEBP2, AEN, AF064860.2, AF111167.1, AF127936.1, AF129075.2, AF129408.1, AF213884.3, AFAP1, AFAP1L1, AFDN, AFF1, AFF2, AFF3, AFF4, AFF4-DT, AFG1L, AFG2A, AFG2B, AFG3L1P, AFG3L2, AFMID, AFP, AFTPH,
AGA, AGAP1, AGAP1-IT1, AGAP2, AGAP2-AS1, AGAP3, AGBL2, AGBL3, AGBL4-AS1, AGBL5, AGBL5-AS1, AGFG1, AGFG2, AGGF1, AGK, AGK-DT, AGL, AGMAT, AGO1, AGO2, AGO3, AGPAT1, AGPAT2, AGPAT3, AGPAT4,
AGPAT5, AGPS, AGPS-DT, AGR2, AGRN, AGRP, AGT, AGTPBP1, AGTRAP, AGXT, AHCTF1, AHCY, AHCYL1, AHCYL2, AHCYP7, AHDC1, AHI1, AHI1-DT, AHNAK, AHR, AHRR, AHSA1, AHSA2P, AHSG, AICDA,
AIDA, AIF1, AIF1L, AIFM1, AIFM2, AIG1, AIM2, AIMP1, AIMP2, AIP, AIPL1, AIRIM, AJ009632.2, AJUBA, AK2, AK3, AK4, AK5, AK6, AK7, AK9, AKAIN1, AKAP1, AKAP1-DT, AKAP10,
AKAP11, AKAP12, AKAP13, AKAP17A, AKAP19, AKAP2, AKAP3, AKAP5, AKAP7, AKAP8, AKAP8L, AKAP9, AKIRIN1, AKIRIN2, AKNA, AKNAD1, AKR1A1, AKR1B1, AKR1C1, AKR1C3, AKR1D1, AKR7A2, AKT1, AKT1S1, AKT2,
AKT3, AKTIP, AL008635.1, AL008718.2, AL008723.1, AL009181.1, AL020994.1, AL020996.1, AL020997.2, AL021878.2, AL022157.1, AL022313.2, AL022315.1, AL022328.3, AL023803.3, AL023806.1, AL023881.1, AL024474.2, AL031123.2, AL031274.1, AL031432.3, AL031593.1, AL031600.3, AL031665.2, AL031674.1,
AL031710.2, AL031733.2, AL031848.1, AL031848.2, AL033384.1, AL033528.2, AL034428.1, AL034548.1, AL035250.2, AL035420.2, AL035420.3, AL035427.1, AL035701.1, AL049594.1, AL049597.2, AL049651.2, AL049775.2, AL049780.2, AL049796.1, AL049840.4, AL050320.1, AL050403.2, AL050404.1, AL078581.3, AL078587.1,
AL080276.2, AL109614.1, AL109811.4, AL109945.1, AL109976.1, AL117332.1, AL117335.1, AL117378.2, AL117379.1, AL118558.3, AL121580.1, AL121672.1, AL121759.2, AL121761.1, AL121845.4, AL121890.3, AL121901.1, AL121904.1, AL121906.1, AL121929.1, AL121944.1, AL121970.1, AL121985.1, AL132711.1, AL132712.2,
AL132801.1, AL132857.1, AL133268.2, AL133268.3, AL133299.1, AL133304.2, AL133330.1, AL133396.2, AL133467.2, AL133551.1, AL135818.1, AL135905.1, AL135923.1, AL135999.3, AL136131.3, AL136172.1, AL136181.1, AL136301.1, AL136309.4, AL136361.1, AL136368.1, AL137002.1, AL137009.1, AL137060.3, AL137779.1,
AL137784.2, AL137802.2, AL137856.1, AL138762.1, AL138767.1, AL138831.1, AL138831.2, AL138895.1, AL138899.1, AL138966.2, AL138995.1, AL139035.1, AL139099.4, AL139120.1, AL139230.1, AL139246.1, AL139246.4, AL139246.5, AL139286.2, AL139288.1, AL139383.1, AL139384.2, AL139412.1, AL139420.2, AL139424.1,
AL157371.1, AL157392.3, AL157400.3, AL157400.5, AL157786.1, AL157813.1, AL157888.1, AL158055.1, AL158151.3, AL158152.2, AL158211.2, AL158211.3, AL158801.3, AL158817.1, AL158832.1, AL158835.2, AL160004.1, AL160035.1, AL160291.1, AL160313.1, AL160408.2, AL161421.1, AL161668.4, AL161669.1, AL161729.1,
AL161729.2, AL161756.1, AL161772.1, AL161891.1, AL161937.1, AL161938.1, AL162171.1, AL162231.2, AL162253.1, AL162258.2, AL162311.3, AL162591.2, AL162595.2, AL163953.1, AL353597.1, AL353622.2, AL353708.1, AL353708.3, AL353732.1, AL353747.2, AL353771.1, AL353801.3, AL354707.1, AL354726.1, AL354813.1,
AL354861.3, AL354892.1, AL354919.2, AL355001.2, AL355075.3, AL355075.4, AL355076.2, AL355297.2, AL355303.1, AL355310.3, AL355314.1, AL355472.2, AL355482.1, AL355490.2, AL355803.1, AL355870.1, AL355994.3, AL356019.1, AL356309.1, AL356310.1, AL356421.2, AL356441.1, AL356488.2, AL356753.1, AL356859.1,
AL357033.1, AL357033.3, AL357054.4, AL357140.2, AL357314.1, AL358115.1, AL358472.4, AL358473.1, AL358613.2, AL358781.1, AL358790.1, AL358933.1, AL359182.1, AL359258.2, AL359397.1, AL359710.1, AL359711.2, AL359715.1, AL359878.1, AL359915.1, AL360012.1, AL360182.2, AL360268.1, AL360268.2, AL360270.3,
AL365295.1, AL365330.1, AL365356.3, AL365356.4, AL365434.1, AL365436.2, AL390066.1, AL390195.1, AL390294.1, AL390816.1, AL390816.2, AL391069.3, AL391262.1, AL391704.1, AL391834.1, AL391863.2, AL392046.1, AL392172.1, AL442067.1, AL442125.1, AL442128.2, AL442638.1, AL445190.1, AL445645.1, AL445685.1,
AL449266.1, AL449423.1, AL450263.1, AL450267.1, AL450344.1, AL450344.3, AL450468.1, AL450468.2, AL450992.1, AL451007.2, AL451085.1, AL512380.2, AL512408.1, AL512506.1, AL512604.3, AL512625.2, AL512791.1, AL513165.1, AL513211.1, AL513314.1, AL513320.1, AL583722.2, AL583839.1, AL589990.1, AL590609.3,
AL590714.1, AL590787.1, AL590867.1, AL591222.1, AL591770.1, AL591848.3, AL592071.1, AL592166.1, AL592402.1, AL592424.1, AL592494.2, AL596094.1, AL627171.1, AL645608.1, AL645608.8, AL645924.1, AL645941.1, AL662844.3, AL662844.4, AL691403.2, AL691432.2, AL731577.2, AL732292.2, AL732314.6, AL807740.1,
AL807757.2, AL844908.2, ALAD, ALAS1, ALB, ALCAM, ALDH16A1, ALDH18A1, ALDH1A2, ALDH1A3-AS1, ALDH1L1, ALDH3A1, ALDH3A2, ALDH3B1, ALDH3B2, ALDH4A1, ALDH5A1, ALDH6A1, ALDH7A1, ALDOA, ALDOC, ALG1, ALG10, ALG10B, ALG11,
ALG12, ALG13, ALG14, ALG1L1P, ALG1L2, ALG1L9P, ALG2, ALG3, ALG5, ALG6, ALG8, ALG9, ALKAL1, ALKAL2, ALKBH1, ALKBH2, ALKBH3, ALKBH4, ALKBH5, ALKBH6, ALKBH7, ALKBH8, ALLC, ALMS1, ALOX12B,
ALOX15, ALOX5, ALOX5AP, ALOXE3, ALPK1, ALPK2, ALPL, ALS2, ALYREF, AMACR, AMANZI, AMBP, AMBRA1, AMD1, AMDHD1, AMDHD2, AMER1, AMER2, AMER3, AMFR, AMIGO2, AMIGO3, AMMECR1, AMMECR1L, AMN,
AMN1, AMN1-AS1, AMOTL1, AMOTL2, AMPD2, AMPD3, AMPH, AMZ2, AMZ2P1, ANAPC1, ANAPC10, ANAPC11, ANAPC13, ANAPC15, ANAPC16, ANAPC2, ANAPC4, ANAPC5, ANAPC7, ANG, ANGEL1, ANGEL2, ANGPTL1, ANGPTL6, ANGPTL8,
ANHX, ANK2, ANK3, ANKAR, ANKDD1B, ANKEF1, ANKFN1, ANKFY1, ANKH, ANKHD1, ANKHD1-DT, ANKHD1-EIF4EBP3, ANKIB1, ANKLE1, ANKLE2, ANKMY1, ANKMY2, ANKRA2, ANKRD1, ANKRD10, ANKRD11, ANKRD11-AS2, ANKRD12, ANKRD13A, ANKRD13B,
ANKRD13C, ANKRD13C-DT, ANKRD13D, ANKRD16, ANKRD17, ANKRD17-DT, ANKRD18B, ANKRD19P, ANKRD2, ANKRD20A3P, ANKRD20A5P, ANKRD23, ANKRD24, ANKRD26P4, ANKRD27, ANKRD28, ANKRD29, ANKRD31, ANKRD33B, ANKRD34A, ANKRD34C-AS1, ANKRD36, ANKRD36B, ANKRD36BP2, ANKRD37,
ANKRD39, ANKRD40, ANKRD42, ANKRD42-DT, ANKRD44, ANKRD46, ANKRD49, ANKRD50, ANKRD52, ANKRD53, ANKRD54, ANKRD55, ANKRD55-AS1, ANKRD6, ANKRD62, ANKRD63, ANKRD65, ANKRD7, ANKRD9, ANKS1A, ANKS1B, ANKS3, ANKS4B, ANKS6, ANKUB1,
ANKZF1, ANLN, ANO1, ANO10, ANO3, ANO6, ANO7, ANO8, ANO9, ANP32A, ANP32B, ANP32E, ANTKMT, ANTXR2, ANXA11, ANXA2, ANXA2R, ANXA2R-AS1, ANXA3, ANXA4, ANXA5, ANXA6, ANXA7, AOC2, AOC4P,
AOPEP, AOX1, AOX2P, AP000235.1, AP000282.1, AP000347.2, AP000350.5, AP000355.1, AP000424.2, AP000640.1, AP000692.2, AP000757.2, AP000769.2, AP000781.1, AP000786.1, AP000892.1, AP000894.4, AP000936.1, AP000944.1, AP001046.1, AP001062.2, AP001107.2, AP001107.3, AP001107.4, AP001107.5,
AP001160.2, AP001160.3, AP001178.1, AP001180.2, AP001189.4, AP001189.5, AP001267.1, AP001267.2, AP001267.4, AP001269.4, AP001363.2, AP001412.1, AP001429.1, AP001432.1, AP001437.1, AP001439.1, AP001496.1, AP001496.2, AP001619.1, AP001625.2, AP001652.1, AP001781.1, AP001880.2, AP001922.6, AP001972.4,
AP002358.1, AP002433.1, AP002478.2, AP002761.2, AP002761.4, AP002815.1, AP002907.1, AP003031.1, AP003059.2, AP003064.2, AP003068.1, AP003068.3, AP003071.3, AP003119.1, AP003119.3, AP003128.1, AP003168.2, AP003306.1, AP003354.1, AP003354.2, AP003392.4, AP003396.3, AP003419.2, AP003419.3, AP003717.1,
AP004609.1, AP004609.3, AP005131.2, AP005137.2, AP005264.4, AP005329.3, AP005482.2, AP006287.2, AP006621.2, AP006623.1, AP1AR, AP1B1, AP1B1P1, AP1G1, AP1G2, AP1M1, AP1S1, AP1S2, AP1S3, AP2A1, AP2A2, AP2B1, AP2M1, AP2S1, AP3B1,
AP3B2, AP3D1, AP3M1, AP3M2, AP3S1, AP3S2, AP4B1, AP4B1-AS1, AP4E1, AP4M1, AP5B1, AP5M1, AP5S1, AP5Z1, APAF1, APBA1, APBA3, APBB1, APBB1IP, APBB2, APBB3, APC, APC2, APEH, APEX1,
APEX2, APH1A, APH1B, API5, APIP, APLF, APLP2, APMAP, APOA1, APOA2, APOA5, APOB, APOBEC3C, APOBEC3D, APOBEC4, APOBR, APOC2, APOC3, APOF, APOH, APOL1, APOL2, APOL3, APOL4, APOL6,
APOLD1, APOM, APOO, APOOL, APP, APP-DT, APPBP2, APPL1, APPL2, APRT, APTR, APTX, AQP1, AQP10, AQP11, AQP3, AQP6, AQP7, AQR, ARAF, ARAP1, ARAP2, ARAP2-AS1, ARAP3, ARB2A,
ARCN1, AREL1, ARF3, ARF4, ARF5, ARF6, ARFGAP1, ARFGAP2, ARFGAP3, ARFGEF1, ARFGEF1-DT, ARFGEF2, ARFGEF3, ARFIP1, ARFIP2, ARFRP1, ARG2, ARGLU1, ARHGAP1, ARHGAP10, ARHGAP11A, ARHGAP11B-DT, ARHGAP12, ARHGAP15, ARHGAP17,
ARHGAP18, ARHGAP19, ARHGAP19-SLIT1, ARHGAP20, ARHGAP21, ARHGAP22, ARHGAP23, ARHGAP24, ARHGAP25, ARHGAP26, ARHGAP27, ARHGAP27P1-BPTFP1-KPNA2P3, ARHGAP30, ARHGAP31, ARHGAP31-AS1, ARHGAP32, ARHGAP33, ARHGAP4, ARHGAP40, ARHGAP42, ARHGAP44, ARHGAP45, ARHGAP5, ARHGAP9, ARHGDIA,
ARHGDIB, ARHGEF1, ARHGEF10L, ARHGEF12, ARHGEF17, ARHGEF17-AS1, ARHGEF18, ARHGEF19, ARHGEF2, ARHGEF2-AS1, ARHGEF2-AS2, ARHGEF25, ARHGEF26-AS1, ARHGEF28, ARHGEF3, ARHGEF37, ARHGEF38, ARHGEF39, ARHGEF6, ARHGEF7, ARID1A, ARID1B, ARID2, ARID3A, ARID3B,
ARID4A, ARID4B, ARID5A, ARID5B, ARIH1, ARIH2, ARK2N, ARL1, ARL10, ARL11, ARL13B, ARL14EP, ARL15, ARL16, ARL17A, ARL17B, ARL2, ARL2-SNX15, ARL2BP, ARL2BPP6, ARL3, ARL4A, ARL4C, ARL4D, ARL5A,
ARL5B, ARL5C, ARL6, ARL6IP1, ARL6IP4, ARL6IP5, ARL6IP6, ARL8A, ARL8B, ARLN, ARMC1, ARMC10, ARMC12, ARMC2, ARMC3, ARMC5, ARMC6, ARMC7, ARMC8, ARMCX5, ARMCX5-GPRASP2, ARMCX6, ARMH1, ARMH3, ARMH4,
ARNT, ARNT2, ARPC1A, ARPC1B, ARPC2, ARPC3, ARPC4, ARPC4-TTLL3, ARPC5, ARPC5L, ARPIN, ARPIN-AP3S2, ARPP19, ARPP21, ARRB1, ARRB2, ARRDC1, ARRDC1-AS1, ARRDC2, ARRDC3, ARRDC3-AS1, ARRDC4, ARSA, ARSB, ARSF,
ARSG, ARSK, ART4, ARTN, ARV1, ARVCF, ARX, ASAH1, ASAH2B, ASAP1, ASAP2, ASAP3, ASB1, ASB10, ASB13, ASB16-AS1, ASB2, ASB5, ASB6, ASB7, ASB8, ASCC1, ASCC2, ASCC3, ASF1A,
ASF1B, ASGR1, ASH1L, ASH2L, ASH2LP3, ASIC1, ASIP, ASL, ASNS, ASNSD1, ASPH, ASPHD1, ASPHD2, ASPM, ASPSCR1, ASS1, ASTE1, ASTL, ASTN2, ASXL1, ASXL2, ATAD1, ATAD2, ATAD2B, ATAD3A,
ATAD3B, ATAD3C, ATAD5, ATAT1, ATCAY, ATE1, ATF1, ATF2, ATF3, ATF4, ATF5, ATF6, ATF6-DT, ATF6B, ATF7, ATF7-NPFF, ATF7IP, ATF7IP2, ATG10, ATG101, ATG12, ATG13, ATG14, ATG16L1, ATG16L2,
ATG2A, ATG3, ATG4A, ATG4B, ATG4C, ATG4D, ATG5, ATG7, ATG9A, ATG9B, ATIC, ATL1, ATL2, ATL3, ATM, ATMIN, ATN1, ATOH8, ATOSA, ATOSB, ATOX1, ATP10B, ATP10D, ATP11A, ATP11B,
ATP11C, ATP13A1, ATP13A2, ATP13A3, ATP13A4, ATP1A1, ATP1A1-AS1, ATP1A3, ATP1B1, ATP1B3, ATP23, ATP2A2, ATP2A3, ATP2B1, ATP2B1-AS1, ATP2B4, ATP2C1, ATP5F1A, ATP5F1B, ATP5F1C, ATP5F1D, ATP5F1E, ATP5IF1, ATP5MC1, ATP5MC2,
ATP5MC3, ATP5ME, ATP5MF, ATP5MF-PTCD1, ATP5MG, ATP5MJ, ATP5MK, ATP5PB, ATP5PD, ATP5PF, ATP5PO, ATP6AP1, ATP6AP1-DT, ATP6AP2, ATP6V0A1, ATP6V0A2, ATP6V0B, ATP6V0C, ATP6V0CP3, ATP6V0D1, ATP6V0D1-DT, ATP6V0E1, ATP6V0E2, ATP6V0E2-AS1, ATP6V1A,
ATP6V1B2, ATP6V1C1, ATP6V1D, ATP6V1E1, ATP6V1E2, ATP6V1F, ATP6V1FP2, ATP6V1G1, ATP6V1G1P2, ATP6V1G1P5, ATP6V1G2, ATP6V1G2-DDX39B, ATP6V1H, ATP7A, ATP7B, ATP8A1, ATP8B1-AS1, ATP8B2, ATP8B3, ATP9B, ATPAF1, ATPAF2, ATPSCKMT, ATR, ATRAID,
ATRN, ATRX, ATXN1, ATXN10, ATXN1L, ATXN2, ATXN2-AS, ATXN2L, ATXN3, ATXN7, ATXN7L1, ATXN7L2, ATXN7L3, ATXN7L3B, AUNIP, AUP1, AURKA, AURKAIP1, AURKB, AUTS2, AVEN, AVIL, AVL9, AVPI1, AXDND1,
AXIN1, AXIN2, AZGP1, AZGP1P2, AZI2, AZIN1, AZIN2, B2M, B3GALNT2, B3GALT4, B3GALT6, B3GALT9, B3GAT3, B3GLCT, B3GNT2, B3GNT3, B3GNT5, B3GNT7, B4GALNT1, B4GALT1, B4GALT3, B4GALT4, B4GALT5, B4GALT6, B4GALT7,
B4GAT1, B4GAT1-DT, B9D1, B9D2, BAALC, BABAM1, BABAM2, BACC1, BACE1, BACE2, BACH2, BAD, BAG1, BAG2, BAG3, BAG4, BAG5, BAG6, BAHCC1, BAHD1, BAIAP2, BAIAP2-DT, BAIAP2L2, BAIAP3, BAK1,
BAMBI, BANF1, BANK1, BANP, BAP1, BARHL1, BARX2, BASP1, BASP1-AS1, BATF, BATF2, BATF3, BAX, BAZ1A, BAZ1A-AS1, BAZ1B, BAZ2A, BAZ2B, BBC3, BBIP1, BBLN, BBOF1, BBOX1, BBS1, BBS10,
BBS12, BBS2, BBS4, BBS7-DT, BBS9, BBX, BCAM, BCAN-AS2, BCAP29, BCAR1, BCAR3, BCAS2, BCAS3, BCAS4, BCAT1, BCAT2, BCCIP, BCDIN3D, BCDIN3D-AS1, BCKDHA, BCKDHB, BCKDK, BCL10, BCL11A, BCL11B,
BCL2, BCL2A1, BCL2L1, BCL2L1-AS1, BCL2L11, BCL2L12, BCL2L13, BCL2L2, BCL2L2-PABPN1, BCL3, BCL6, BCL6B, BCL7A, BCL7B, BCL7C, BCL9, BCL9L, BCLAF1, BCO2, BCOR, BCORL1, BCR, BCRP2, BCRP4, BCRP8,
BCS1L, BCYRN1, BDH1, BDH2, BDKRB2, BDNF, BDNF-AS, BDP1, BEAN1, BEAN1-AS1, BECN1, BEGAIN, BEND3, BEND3P2, BEND4, BEND5, BEND6, BET1, BET1L, BFAR, BFSP1, BFSP2, BHLHA15, BHLHE40, BHLHE40-AS1,
BHLHE41, BHMT, BICD1, BICD1-AS1, BICD2, BICDL1, BICRA, BICRA-AS2, BICRAL, BID, BIK, BIN1, BIN2, BIN3, BIRC2, BIRC3, BIRC5, BIRC6, BISPR, BIVM, BKGD, BLCAP, BLK, BLM, BLMH,
BLNK, BLOC1S1, BLOC1S2, BLOC1S3, BLOC1S4, BLOC1S5, BLOC1S5-TXNDC5, BLOC1S6, BLTP1, BLTP2, BLTP3A, BLTP3B, BLTP3B-DT, BLVRA, BLVRB, BLZF1, BMAL1, BMERB1, BMF, BMI1, BMP1, BMP2K, BMP2K-DT, BMP4, BMP7,
BMP8A, BMP8B, BMPR1A, BMPR2, BMS1, BMS1P4, BMS1P4-AGAP5, BNIP1, BNIP2, BNIP3, BNIP3L, BNIP3P11, BNIP3P39, BOC, BOD1, BOD1L1, BOLA1, BOLA3, BOLA3-DT, BOLL, BOP1, BORA, BORCS5, BORCS7, BORCS8,
BPGM, BPHL, BPIFA3, BPIFB1, BPIFB2, BPIFB4, BPNT1, BPNT2, BPTF, BRAF, BRAP, BRAT1, BRCA1, BRCA2, BRD1, BRD10, BRD2, BRD3, BRD3OS, BRD4, BRD7, BRD7P2, BRD8, BRD9, BRD9P1,
BRDT, BRF1, BRF2, BRI3, BRI3BP, BRINP3, BRIP1, BRIX1, BRK1, BRME1, BRMS1, BRMS1L, BROX, BRPF1, BRPF3, BRSK1, BRSK2, BRWD1, BRWD3, BSCL2, BSDC1, BSG, BSN, BSN-DT, BSPRY,
BST1, BST2, BTAF1, BTBD1, BTBD10, BTBD18, BTBD19, BTBD2, BTBD3, BTBD6, BTBD7, BTBD9, BTD, BTF3, BTF3L4, BTG1, BTG2, BTG2-DT, BTG3, BTG3-AS1, BTG4, BTK, BTLA, BTN2A1, BTN2A3P,
BTNL12P, BTNL8, BTNL9, BTRC, BUB1, BUB1B, BUB3, BUD13, BUD13-DT, BUD23, BUD31, BX072579.2, BX284668.6, BX323046.1, BYSL, BZW1, BZW1-AS1, BZW2, C10orf143, C10orf88, C10orf88B, C10orf90, C10orf95-AS1, C11orf24, C11orf52
